Compound: VINCAMINE
Species: Homo sapiens
Database: DGIdb

Targets (5):
- CHRM4 (cholinergic receptor muscarinic 4): modulator; GuideToPharmacology
- CHRM1 (cholinergic receptor muscarinic 1): modulator; GuideToPharmacology
- ATAD5 (ATPase family AAA domain containing 5): DTC
- CHRM2 (cholinergic receptor muscarinic 2): modulator; GuideToPharmacology
- CHRM3 (cholinergic receptor muscarinic 3): modulator; GuideToPharmacology
